Organism: Gallus gallus
Source: Gene Ontology annotations
Aspect: biological process
Evidence codes: IEA electronic annotation

Genes annotated directly: involved in, IEA (8):
- HSPH1 (heat shock protein family H (Hsp110) member 1)
- JKAMP (JNK1/MAPK8-associated membrane protein)
- DNAJB5 (DnaJ heat shock protein family (Hsp40) member B5)
- ERP44 (endoplasmic reticulum protein 44)
- CREBRF (CREB3 regulatory factor)
- STT3B (STT3B, catalytic subunit of the oligosaccharyltransferase complex)
- HSPD1 (heat shock protein family D (Hsp60) member 1)
- HERPUD1 (homocysteine inducible ER protein with ubiquitin like domain 1)

Further genes annotated to more specific terms (50):
- CDK5RAP3 (CDK5 regulatory subunit associated protein 3)
- PARP8 (poly(ADP-ribose) polymerase family member 8)
- WFS1 (wolframin ER transmembrane glycoprotein)
- BHLHA15 (basic helix-loop-helix family member a15)
- ATF6B (activating transcription factor 6 beta)
- ERLEC1 (endoplasmic reticulum lectin 1)
- HSPB8 (heat shock protein family B (small) member 8)
- RHBDD1 (rhomboid domain containing 1)
- PARP6 (poly(ADP-ribose) polymerase family member 6)
- RNF7 (ring finger protein 7)
- XBP1 (X-box binding protein 1)
- ERN1 (endoplasmic reticulum to nucleus signaling 1)
- AMFR (autocrine motility factor receptor)
- TM7SF3 (transmembrane 7 superfamily member 3)
- DERL3 (derlin 3)
- BAG3 (BCL2 associated athanogene 3)
- VAPB (VAMP associated protein B and C)
- A0A8V0XAB0
- PARP16 (poly(ADP-ribose) polymerase family member 16)
- SIRT1 (sirtuin 1)
- SELENOS (selenoprotein S)
- TMBIM6 (transmembrane BAX inhibitor motif containing 6)
- TMBIM4 (transmembrane BAX inhibitor motif containing protein 4)
- ERN2 (endoplasmic reticulum to nucleus signaling 2)
- HERPUD2 (HERPUD family member 2)
- NFE2L2 (nuclear factor, erythroid 2 like 2)
- RTCB (RNA 2',3'-cyclic phosphate and 5'-OH ligase)
- EIF2S1 (eukaryotic translation initiation factor 2 subunit alpha)
- STUB1 (STIP1 homology and U-box containing protein 1)
- ERO1B (endoplasmic reticulum oxidoreductase 1 beta)
- HSF1 (heat shock transcription factor 1)
- YOD1 (YOD1 deubiquitinase)
- EDEM2 (ER degradation enhancing alpha-mannosidase like protein 2)
- ASB11 (ankyrin repeat and SOCS box containing 11)
- ABCB10 (ATP binding cassette subfamily B member 10)
- RPAP2 (RNA polymerase II associated protein 2)
- HSPA5 (heat shock 70kDa protein 5 (glucose-regulated protein, 78kDa))
- QRICH1 (glutamine rich 1)
- ATF4 (activating transcription factor 4)
- CREB3L4 (cAMP responsive element binding protein 3 like 4)
- TBL2 (transducin (beta)-like 2)
- AATF (apoptosis antagonizing transcription factor)
- ZBTB8OS (zinc finger and BTB domain containing 8 opposite strand)
- EIF2AK3 (eukaryotic translation initiation factor 2 alpha kinase 3)
- SERP1 (stress associated endoplasmic reticulum protein 1)
- PTPN1 (protein tyrosine phosphatase non-receptor type 1)
- OPTN (optineurin)
- DNAJC10 (DnaJ heat shock protein family (Hsp40) member C10)
- TMTC4 (transmembrane and tetratricopeptide repeat containing 4)
- ERO1A (endoplasmic reticulum oxidoreductase 1 alpha)

GO term: response to unfolded protein
Any process that results in a change in state or activity of a cell or an organism (in terms of movement, secretion, enzyme production, gene expression, etc.) as a result of an unfolded protein stimulus.
Identifier: GO:0006986
Parent terms: is a response to topologically incorrect protein
Child terms with annotated genes: cellular response to unfolded protein (52)
